Organism: Homo sapiens
Source: GenCC gene-disease validity submissions

Genes (1):
- VCP (valosin containing protein): strong (autosomal dominant, Labcorp Genetics (formerly Invitae)) PMID:25125609 PMID:25878907; supportive (autosomal dominant, Orphanet) PMID:25125609

Disease: Charcot-Marie-Tooth disease type 2Y
Identifier: MONDO:0014735
